Organism: Macaca mulatta
Source: Gene Ontology annotations
Aspect: molecular function
Evidence codes: IBA biological aspect of ancestor; IEA electronic annotation; ISS sequence or structural similarity

Genes annotated directly (7):
- TIMP1: enables, IEA; IBA; ISS
- TIMP3: enables, IEA; IBA
- SPOCK3 (SPARC (osteonectin), cwcv and kazal like domains proteoglycan 3): enables, IEA; IBA
- SPOCK2 (SPARC (osteonectin), cwcv and kazal like domains proteoglycan 2): enables, IBA
- SPOCK1 (SPARC (osteonectin), cwcv and kazal like domains proteoglycan 1): enables, IEA; IBA; ISS
- RECK (reversion inducing cysteine rich protein with kazal motifs): enables, IEA
- A0A1D5QE29: enables, IEA

Genes annotated directly: enables, IBA; IEA (6):
BST2, FETUB, LXN, RARRES1, TIMP2, TIMP4

GO term: metalloendopeptidase inhibitor activity
Binds to and stops, prevents or reduces the activity of metalloendopeptidases, enzymes that catalyze the hydrolysis of nonterminal peptide bonds in a polypeptide chain and contain a chelated metal ion at their active sites which is essential to their catalytic activity.
Identifier: GO:0008191
Parent terms: is a endopeptidase inhibitor activity
